P0 spindle rotation delayed early emb
Caenorhabditis elegans, WormBase phenotype annotations

P0 spindle rotates late in the inviable one- to four-cell embryo.

Identifier: WBPhenotype:0001109
Parent terms: is a retarded heterochronic variations; is a spindle rotation defective early emb

Genes whose perturbation gives this phenotype (13):
- aspm-1 (Calponin-homology (CH) domain-containing protein): (RNAi) WBPaper00005599
- let-99 (Protein let-99): (RNAi) WBPaper00005599
- cpsf-2 (putative cleavage and polyadenylation specificity factor subunit 2): (RNAi) WBPaper00005599
- smc-4 (Structural maintenance of chromosomes protein 4): (RNAi) WBPaper00005599
- cdl-1 (Histone RNA hairpin-binding protein): (RNAi) WBPaper00005599
- rpn-9 (26S proteasome non-ATPase regulatory subunit 13): (RNAi) WBPaper00005599
- ran-3 (Regulator of chromosome condensation): (RNAi) WBPaper00005599
- pid-3 (Protein pid-3): (RNAi) WBPaper00005599
- cyp-31A2 (CYtochrome P450 family): (RNAi) WBPaper00005599
- ZK1127.5 (putative RNA 3'-terminal phosphate cyclase-like protein): (RNAi) WBPaper00005599
- lrr-1 (PIF1/LRR1 pleckstrin homology domain-containing protein): (RNAi) WBPaper00005599
- tost-1 (Protein tost-1): (RNAi) WBPaper00005599
- zyg-11 (Early embryogenesis protein zyg-11): (RNAi) WBPaper00005599
